PULSE PRESSURE X ALCOHOL CONSUMPTION INTERACTION (2DF TEST)
Homo sapiens, Enrichr library GWAS Catalog 2025

Set type: genes mapped to variants associated with a trait
Resource: https://www.ebi.ac.uk/gwas

Genes (36):
ADAMTS8, AS3MT, ATP2B1, CACNB2, CASZ1, CCDC71L, CDH17, CHAT, CLCN6, CORO2A, EBF1, ELMOD1, ERCC6, FBN1, FES, FGF5, FTO, GABBR2, GRB14, HOXC4, JCAD, KCNK3, LSP1, MSRA, NEK10,
NPPB, NPR3, PIK3CG, PRAG1, SLC4A7, TNKS, TNNT3, TRAK1, ULK4, UNC5D, ZNF318
